OLFACTORY LOBE
Homo sapiens, Enrichr library TISSUES Experimental 2025

Set type: genes or proteins expressed in a tissue or cell type
Resource: https://tissues.jensenlab.org/Search

Genes (666):
A2M, AARS1, AARS2, ABCA8, ABHD17A, ACD, ACTA2, ADAM10, ADAMTS1, ADAR, ADD1, ADD3, ADIPOR2, ADIRF, AGAP3, AGPAT1, AGXT, AHCYL1, AHNAK, AHSA1, AKAP12, AKR1B1, ALDH1A1, ALDH2, ALDOC,
ANAPC11, ANP32B, ANXA1, ANXA5, AP2A1, AP2M1, APOD, APP, ARGLU1, ARHGAP21, ARL6IP1, ARL6IP4, ARL6IP5, ARL8B, ARPC2, ARPC5, ARV1, ARVCF, ATF3, ATF4, ATP1A2, ATP1B3, ATP5F1A, ATP5F1B, ATP5F1E,
ATP5MC3, ATP5MJ, ATP5MK, ATP5PB, ATP5PD, ATP5PF, ATP5PO, ATP6V0C, ATP6V1F, ATRAID, AZGP1, B2M, BAIAP2, BCAS1, BEX3, BHLHE40, BTG1, C1S, C3, CALCOCO1, CALM1, CALM2, CALR, CAMK2N2, CANX,
CAP1, CAPN12, CAPNS1, CASC3, CAVIN1, CCN2, CCNG1, CCT3, CD164, CD59, CD63, CD74, CD81, CD9, CD99, CDH19, CDIPT, CDK2AP1, CDK5RAP3, CDKN1B, CDPF1, CEBPB, CEBPD, CHL1, CHPT1,
CHRDL1, CIMIP2C, CLDN15, CLTC, CLU, CNBP, CNDP2, CNN3, COL1A2, COL4A2, COX4I1, COX5B, COX6A1, COX6B1, COX6C, COX7A2, COX7B, COX8A, COXFA4, CRISPLD2, CRYAB, CS, CSNK2B, CSRP1, CST3,
CSTB, CTNNAL1, CWC22, CXCR4, CXXC1, CYB5R3, CYP1B1, DAD1, DAG1, DCN, DDIT4, DDR1, DDX17, DDX5, DDX55, DENND5A, DEPP1, DHRS3, DKK3, DNAAF3, DNAJA1, DNAJB1, DNAJC5, DPYSL2, DSTN,
DTX4, DUSP12, DYNC1I2, DYNC1LI2, DYNC2I2, DYNLL1, DYNLRB1, ECHS1, EDF1, EEF1B2, EEF1D, EEF2, EGFL8, EGR1, EHBP1, EIF1, EIF1B, EIF3CL, EIF3E, EIF3F, EIF3H, EIF3L, EIF4A1, EIF4A2, EIF4A3,
EIF4B, EIF4G2, EIF4H, EMC7, EML6, ENO1, EPB41L2, EPB41L5, EPHX1, ERH, ERP29, ESD, FAM107A, FAM133A, FAM171A1, FAU, FDFT1, FGF1, FKBP1C, FMNL2, FMOD, FN1, FNTA, FOS, FSCB,
FSTL1, FTH1, FUS, FYN, GABARAP, GABARAPL2, GADD45B, GANAB, GAS7, GATM, GDI1, GFAP, GGACT, GJA1, GLO1, GLUL, GMFB, GNB1, GNG5, GPM6B, GPR137B, GPRC5B, GPX3, GPX4, GRTP1,
GSN, GSTP1, GTF2I, H2AC21, H3-3B, H3-5, HADHB, HAX1, HDAC1, HDAC7, HERPUD1, HIF1A, HINT1, HLA-DRA, HLA-DRB3, HLA-E, HMGN1, HMGN3, HNRNPA2B1, HNRNPH1, HNRNPH2, HNRNPH3, HNRNPK, HSD17B12, HSP90AA1,
HSP90AB1, HSP90B1, HSPA1A, HSPA1B, HSPA2, HSPA5, HSPA8, HSPB1, HSPB8, HSPD1, HSPE1, HTRA1, HYOU1, IFI35, IFITM1, IGF2, IGFBP6, IGFBP7, INO80B, ISCU, ITGAV, ITGB1, ITM2B, ITPK1, JTB,
JUND, KCNK12, KCTD12, KIF13B, KIF23, KIF5B, KLF2, KMT2E, KRT14, KTN1, LAMB1, LAMP1, LAMTOR1, LAPTM4A, LASP1, LDHA, LENG8, LGALS1, LGALS3, LHFPL6, LHPP, LIMCH1, LIMS2, LITAF, LMBRD1,
LONP1, LPL, LUC7L3, LUM, LZTS1, MAN2A2, MAP1B, MAP1LC3B, MAP4, MARCKS, MAT2A, MCCD1, MEGF9, METTL9, MGLL, MGP, MGST3, MINDY4, MKNK2, MORF4L1, MORF4L2, MRFAP1, MRPL41, MRPL52, MSN,
MT3, MTCH1, MTPN, MXI1, MXRA7, MYL12A, MYL12B, MYL6, MYL6B, MYL9, MYO10, MYRF, NAP1L1, NARS1, NCOA4, NDFIP1, NDRG1, NDRG2, NDUFA1, NDUFA12, NDUFAB1, NDUFB1, NDUFB2, NDUFB4, NDUFB8,
NDUFB9, NDUFC1, NDUFC2, NDUFS5, NDUFV2, NEDD8, NES, NFAM1, NFE2L1, NFKBIA, NGRN, NISCH, NME2, NME4, NONO, NOP53, NOTCH2NLB, NPC2, NPM1, NPPC, NRIP2, NSA2, NTRK2, NUCKS1, NUP210L,
NUPR1, OAT, OAZ1, OCIAD1, OFD1, OTUD6B, P4HB, PAPSS1, PAQR6, PARK7, PCBP1, PCBP2, PCBP4, PDCD6IP, PEA15, PEBP1, PFDN5, PFN1, PFN2, PGAM4, PGRMC1, PHB2, PJVK, PLAAT3, PLCD3,
PLEKHA7, PLEKHB1, PLLP, PLOD3, PLP1, PLPP3, PLS3, PMP2, POGZ, POLR2L, POMP, PON2, PPA1, PPIB, PPP2CB, PPP3CA, PPT1, PPT2, PRAM1, PRCP, PRDX1, PRG2, PRICKLE4, PRXL2B, PSMB1,
PSMB6, PSMC1, PTGES3, PTP4A2, PTTG1IP, PUF60, PXMP2, QDPR, QKI, RAB13, RAB23, RACK1, RAN, RARRES2, RBBP7, RBFOX2, RCN1, RELN, RETSAT, RFTN2, RGCC, RGS1, RGS2, RHOA, RHOB,
RHOC, RING1, RMDN2, RNASEH2A, RNF13, RNF130, RNPS1, ROMO1, RPL10A, RPL11, RPL14, RPL18, RPL18A, RPL19, RPL22, RPL23, RPL27, RPL27A, RPL28, RPL30, RPL32, RPL34, RPL35, RPL35A, RPL36A,
RPL36AL, RPL37, RPL37A, RPL38, RPL39, RPL4, RPL5, RPL6, RPL8, RPL9, RPLP0, RPLP1, RPLP2, RPN2, RPS11, RPS13, RPS14, RPS15, RPS15A, RPS16, RPS18, RPS19, RPS21, RPS23, RPS24,
RPS25, RPS26, RPS27A, RPS27L, RPS28, RPS29, RPS3, RPS3A, RPS4X, RPS5, RPS6, RPS7, RPS8, RPS9, RSF1, RTKN, RTN3, RTN4, S100A10, S100A5, S100A9, S100B, SARAF, SATB1, SCAND3,
SCD, SCOC, SCRN1, SDCBP, SEC11A, SEC11C, SEC61B, SEC62, SECISBP2L, SELENOW, SEMA4C, SEPTIN2, SEPTIN7, SERINC1, SERINC3, SERPINB6, SERPINE2, SERPINF1, SERPING1, SET, SF3B1, SFRP2, SFTPA2, SGK1, SH2B3,
SH3BP5, SIRT2, SKP1, SLC25A18, SLC25A3, SLC25A6, SLC38A1, SLC6A17, SLIT2, SNCA, SNRPG, SNX22, SNX32, SOD1, SORBS1, SOX10, SPARC, SPARCL1, SPATA9, SPCS1, SPCS2, SPTAN1, SPTBN1, SQSTM1, SRGN,
SRP14, SRP9, SRPX, SRRM2, SRSF1, SRSF3, SRSF5, SSR4, ST13, ST6GALNAC2, STOM, SYT4, TACC1, TAGLN, TALDO1, TBCA, TBCB, TCEAL4, TCEAL6, TERF2IP, TEX35, TF, TIMM8B, TIMMDC1, TIMP1,
TIMP3, TJP1, TKT, TMA7, TMBIM6, TMED10, TMEM123, TMEM59, TMSB10, TMSB4X, TMT1A, TNS1, TNS3, TOMM20, TOMM40, TOMM7, TPT1, TRIR, TSC22D1, TSC22D3, TSPAN3, TTBK1, TUBA1A, TUBB, TXNIP,
TXNL1, UBA1, UBA52, UBB, UBC, UBE2E1, UBL5, UFC1, UQCR10, UQCRB, UQCRH, UQCRQ, USP48, VAMP3, VDAC2, VIM, VOPP1, VPS52, WDR45B, WDR83OS, WNT3A, XPNPEP3, YBX1, YWHAB, YWHAE,
YWHAQ, YWHAZ, ZBTB20, ZC3H11A, ZCCHC24, ZCRB1, ZFAND5, ZFP36, ZFP36L2, ZIC1, ZMIZ1, ZMYND11, ZNF28, ZNF706, ZNF75A, ZNF786
